Set: KEGG_MEDICUS_REFERENCE_DOPAMINE_DRD_GNAQ_S_SIGNALING_PATHWAY
Species: Homo sapiens
Database: MSigDB 2026.2.Hs, KEGG MEDICUS pathways
Description: Pathway Definition from KEGG: Dopamine -> DRD1/5 -> (GNAQ,GNAS,GNAL) -> (PLCB,ADCY5). Dopamine-DRD-GNAQ/S signaling pathway. Pathway ID: N01897. Pathway type: Reference. Pathway class: nt06544 Neuroactive ligand signaling.
Exact source: N01897

Members (10):
- PLCB1 (phospholipase C beta 1)
- GNAL (G protein subunit alpha L)
- PLCB3 (phospholipase C beta 3)
- PLCB4 (phospholipase C beta 4)
- GNAS (GNAS complex locus)
- DRD5 (dopamine receptor D5)
- ADCY5 (adenylate cyclase 5)
- GNAQ (G protein subunit alpha q)
- PLCB2 (phospholipase C beta 2)
- DRD1 (dopamine receptor D1)
